Organism: Schizosaccharomyces pombe
Source: Gene Ontology annotations
Aspect: biological process
Evidence codes: IBA biological aspect of ancestor; IEA electronic annotation; ISS sequence or structural similarity

Genes annotated directly (2):
- nrs1 (asparagine--tRNA (Asn) ligase Nrs1): involved in, IEA; IBA
- slm5 (asparagine--tRNA (Asn) ligase Slm5): involved in, IEA; ISS; IBA

GO term: asparaginyl-tRNA aminoacylation
The process of coupling asparagine to asparaginyl-tRNA, catalyzed by asparaginyl-tRNA synthetase. The asparaginyl-tRNA synthetase is a class-II synthetase. The activated amino acid is transferred to the 3'-OH group of an asparagine-accetping tRNA.
Identifier: GO:0006421
Parent terms: is a tRNA aminoacylation for protein translation
